adenine phosphoribosyltransferase activity
Macaca mulatta, Gene Ontology annotations

Catalysis of the reaction: AMP + diphosphate = adenine + 5-phospho-alpha-D-ribose 1-diphosphate.

Identifier: GO:0003999
Parent terms: is a purine phosphoribosyltransferase activity
Aspect: molecular function
Evidence codes: IEA electronic annotation

Genes annotated directly (1):
- APRT (adenine phosphoribosyltransferase): enables, IEA
